Organism: Xenopus tropicalis
Source: Gene Ontology annotations
Aspect: cellular component
Evidence codes: IBA biological aspect of ancestor; IEA electronic annotation

Genes annotated directly (2):
- mrpl47 (mitochondrial ribosomal protein L47): part of, IBA
- vac14 (Vac14 homolog): part of, IEA; IBA

GO term: PAS complex
A phosphatidylinositol kinase complex that contains a phosphatidylinositol-3-phosphate 5-kinase subunit (Fab1p in yeast; PIKFYVE in mammals), a kinase activator, and a phosphatase, and may also contain additional proteins; it is involved in regulating the synthesis and turnover of phosphatidylinositol 3,5-bisphosphate. In mammals the complex is composed of PIKFYVE, FIG4 and VAC14. In yeast it is composed of Atg18p, Fig4p, Fab1p, Vac14p and Vac7p.
Identifier: GO:0070772
Parent terms: is a transferase complex, transferring phosphorus-containing groups; is a membrane protein complex; part of vacuolar membrane
